# nose movement increased WBPhenotype:0002303

Organism: Caenorhabditis elegans
Source: WormEnrichr library Phenotypes WormBase 2018
Set type: genes associated with a phenotype

Genes (73):
K11G12.9 ZK1290.18 acr-6 npr-7 lig-4 gpa-12 npr-2 snf-4 osm-9 lov-1 trp-4 acr-3 acr-21 ser-1 tyra-2 gpa-4 egl-33 tph-1 gpa-1 acr-7 T19C4.12 egl-9 snf-2 acr-10 npr-4
npr-5 egl-21 ser-7 asp-9 tbh-1 T19C4.17 gpa-5 unc-29 snf-9 octr-1 ocr-4 bas-1 zyg-9 flp-9 ser-4 acd-2 npr-13 flp-1 T19C4.t1 sng-1 nlp-18 flp-6 snf-8 flp-25 acr-15
flp-12 basl-1 ins-16 egl-32 21ur-11728 trpa-2 odr-3 ocr-3 cat-4 gly-2 flp-17 pmk-1 trpl-5 T19C4.19 trpl-2 egl-2 acr-2 acr-11 unc-8 npr-11 snf-6 snf-1 egas-2
